LFM-A13
Homo sapiens, Probes & Drugs

Targets (12):
- ALDH1A1 (aldehyde dehydrogenase 1 family member A1): biochemical pActivity 4.45
- AMPC: biochemical pActivity 5.55
- BLM (BLM RecQ like helicase): biochemical pActivity 8.49
- BTK (Bruton tyrosine kinase): inhibitor; biochemical pActivity 4.76; cellular pActivity 5.6
- KMT2A (lysine methyltransferase 2A): biochemical pActivity 4.9
- LMNA (lamin A/C): biochemical pActivity 4.68
- MEN1 (menin 1): biochemical pActivity 4.9
- NFO: biochemical pActivity 5.15
- NPSR1 (neuropeptide S receptor 1): biochemical pActivity 4.6
- PLK1 (polo like kinase 1): cellular pActivity 4.74
- PLK3 (polo like kinase 3): biochemical pActivity 4.21
- THRB (thyroid hormone receptor beta): biochemical pActivity 5.15
